microRNA set: GO0048701 embryonic cranial skeleton morphogenesis
Species: Mus musculus
Database: miEAA, miRWalk GO mature

microRNAs (42):
- mmu-let-7b-5p
- mmu-miR-106b-5p
- mmu-miR-122-5p
- mmu-miR-124-3p
- mmu-miR-133a-3p
- mmu-miR-135a-5p
- mmu-miR-136-5p
- mmu-mir-137
- mmu-miR-140-5p
- mmu-miR-15a-5p
- mmu-miR-17-5p
- mmu-miR-182-5p
- mmu-miR-18a-5p
- mmu-miR-1a-3p
- mmu-miR-204-5p
- mmu-miR-205-5p
- mmu-miR-20a-5p
- mmu-miR-211-5p
- mmu-miR-217-5p
- mmu-miR-218-5p
- mmu-miR-219a-5p
- mmu-miR-223-3p
- mmu-miR-23a-3p
- mmu-miR-23b-3p
- mmu-miR-24-3p
- mmu-miR-27b-3p
- mmu-miR-2861
- mmu-miR-297a-5p
- mmu-miR-301b-3p
- mmu-miR-30c-5p
- mmu-miR-324-3p
- mmu-miR-338-3p
- mmu-miR-340-5p
- mmu-miR-34b-5p
- mmu-miR-34c-5p
- mmu-miR-362-5p
- mmu-miR-425-5p
- mmu-miR-455-3p
- mmu-miR-541-5p
- mmu-miR-7b-5p
- mmu-miR-9-5p
- mmu-miR-93-5p
